# hypoglycemia

Organism: Mus musculus
Source: Alliance of Genome Resources disease annotations
Evidence codes: IEA electronic annotation

A glucose metabolism disease that is characterized by abnormally low levels of blood glucose.

Associated genes (21):
- Glud1 (glutamate dehydrogenase 1): implicated via orthology, IEA based on GLUD1 (Hsa)
- Crh (corticotropin releasing hormone): implicated via orthology, IEA based on Crh (Rno)
- Epo (erythropoietin): marker via orthology, IEA based on EPO (Hsa)
- Prl (prolactin): marker via orthology, IEA based on PRL (Hsa)
- Cyp2c50 (cytochrome P450, family 2, subfamily c, polypeptide 50): implicated via orthology, IEA based on CYP2C9 (Hsa)
- Gck (glucokinase): implicated via orthology, IEA based on GCK (Hsa)
- Abcc8 (ATP-binding cassette, sub-family C member 8): implicated via orthology, IEA based on Abcc8 (Rno)
- Cyp2c39 (cytochrome P450, family 2, subfamily c, polypeptide 39): implicated via orthology, IEA based on CYP2C9 (Hsa)
- Th (tyrosine hydroxylase): marker via orthology, IEA based on Th (Rno)
- Ctns (cystinosis, nephropathic): implicated via orthology, IEA based on ERS1 (Sce)
- Agtr2 (angiotensin II receptor, type 2): implicated via orthology, IEA based on AGTR2 (Hsa)
- Cyp2c29 (cytochrome P450, family 2, subfamily c, polypeptide 29): implicated via orthology, IEA based on CYP2C9 (Hsa)
- Ppp1r3a (protein phosphatase 1, regulatory subunit 3A): implicated via orthology, IEA based on PPP1R3A (Hsa)
- Cdk7 (cyclin dependent kinase 7): implicated via orthology, IEA based on KIN28 (Sce)
- Cyp2c37 (cytochrome P450, family 2. subfamily c, polypeptide 37): implicated via orthology, IEA based on CYP2C9 (Hsa)
- Ucp3 (uncoupling protein 3 (mitochondrial, proton carrier)): implicated via orthology, IEA based on UCP3 (Hsa)
- Grin2b (glutamate receptor, ionotropic, NMDA2B (epsilon 2)): marker via orthology, IEA based on Grin2b (Rno)
- Pnmt (phenylethanolamine-N-methyltransferase): marker via orthology, IEA based on Pnmt (Rno)
- Hnf4a (hepatic nuclear factor 4, alpha): implicated via orthology, IEA based on HNF4A (Hsa)
- Akt2 (Akt serine/threonine kinase 2): implicated via orthology, IEA based on AKT2 (Hsa)
- Cyp2c38 (cytochrome P450, family 2, subfamily c, polypeptide 38): implicated via orthology, IEA based on CYP2C9 (Hsa)

Further genes annotated to more specific terms (9):
- Cpt1a (carnitine palmitoyltransferase 1a, liver)
- Hadh (hydroxyacyl-Coenzyme A dehydrogenase)
- Hmgcs2 (3-hydroxy-3-methylglutaryl-Coenzyme A synthase 2)
- Insr (insulin receptor)
- Kcnj11 (potassium inwardly rectifying channel, subfamily J, member 11)
- Slc16a1 (solute carrier family 16 (monocarboxylic acid transporters), member 1)
- Slc25a33 (solute carrier family 25, member 33)
- Slc25a36 (solute carrier family 25, member 36)
- Tbx19 (T-box 19)

Identifier: DOID:9993
Synonyms: Fasting Hypoglycemia; hypoglycaemia; Postabsorptive Hypoglycemia; Postprandial Hypoglycemia; Reactive Hypoglycemia
Parent terms: is a endocrine pancreas disease; is a glucose metabolism disease
Child terms with annotated genes: adrenocorticotropic hormone deficiency (1); HMG-CoA synthase 2 deficiency (1); carnitine palmitoyltransferase I deficiency (1); leucine-sensitive hypoglycemia of infancy (1); hypoinsulinemic hypoglycemia with hemihypertrophy (1); hyperinsulinemic hypoglycemia (10)
